# HTLV-I infection

Organism: Mus musculus
Source: miEAA, miRPathDB KEGG mature

microRNAs (28):
- mmu-miR-152-3p
- mmu-miR-493-3p
- mmu-miR-181b-5p
- mmu-miR-1960
- mmu-miR-509-5p
- mmu-miR-295-3p
- mmu-miR-148b-3p
- mmu-miR-302b-3p
- mmu-miR-302d-3p
- mmu-miR-5114
- mmu-miR-3077-3p
- mmu-miR-148a-3p
- mmu-miR-1194
- mmu-miR-181d-5p
- mmu-miR-122-5p
- mmu-miR-181c-5p
- mmu-miR-5133
- mmu-miR-1224-5p
- mmu-miR-3471
- mmu-miR-3106-5p
- mmu-miR-126a-5p
- mmu-miR-3475-3p
- mmu-miR-712-5p
- mmu-miR-378a-3p
- mmu-miR-302a-3p
- mmu-miR-3058-5p
- mmu-miR-291a-3p
- mmu-miR-294-3p
